Disease: common variable immunodeficiency 14
Species: Rattus norvegicus
Database: Rat Genome Database disease ontology annotations
Description: A common variable immunodeficiency that has material basis in heterozygous mutation in the IRF2BP2 gene on chromosome 1q42.
Identifier: DOID:0081156
Synonyms: CVID14; IRF2BP2-RELATED CONDITION
Parent terms: is a autosomal dominant disease; is a common variable immunodeficiency
Evidence codes: ISO sequence orthology

Genes annotated directly (1):
- Irf2bp2 (interferon regulatory factor 2 binding protein 2): ISO from OMIM; ISO from ClinVar PMID:25741868
